primary ciliary dyskinesia 20
Drosophila melanogaster, Alliance of Genome Resources disease annotations

A primary ciliary dyskinesia that is characterized by autosomal recessive inheritance with outer dynein arm defect, infantile onset of chronic sinopulmonary infections, and variable occurence of laterality defects and has material basis in homozygous or compound heterozygous mutation in the CCDC114 gene on chromosome 19q13.

Identifier: DOID:0110625
Synonyms: CILD20; CILIARY DYSKINESIA, PRIMARY, 20, WITH OR WITHOUT SITUS INVERSUS; ODAD1-RELATED CONDITION
Parent terms: is a primary ciliary dyskinesia
Evidence codes: IEA electronic annotation

Associated genes (1):
- Ccdc114 (Coiled-coil domain containing protein 114): implicated via orthology, IEA based on ODAD1 (Hsa)
